interleukin-28 receptor complex
Macaca mulatta, Gene Ontology annotations

A protein complex that binds interleukin-28 and interleukin-29. It is composed of an alpha and a beta receptor subunit (in human IFNLR1/IL28Ralpha & IL10RB) and either Interleukin-28 (IFNL2 or IFNL3) or Interleukin-29 (IFNL1).

Identifier: GO:0032002
Synonyms: IL-28 receptor complex
Parent terms: is a plasma membrane signaling receptor complex
Aspect: cellular component
Evidence codes: IEA electronic annotation

Genes annotated directly (2):
- IFNL1 (interferon lambda 1): part of, IEA
- IFNLR1 (interferon lambda receptor 1): part of, IEA
